Organism: Homo sapiens
Source: miEAA, GO Annotations indirect mature

microRNAs (2):
- hsa-miR-192-5p
- hsa-miR-215-5p

microRNA set: tubulin-dependent ATPase activity (GO:0070463)
